# negative regulation of release of sequestered calcium ion into cytosol

Organism: Homo sapiens
Source: Gene Ontology annotations
Aspect: biological process
Evidence codes: IDA direct assay; IEA electronic annotation

Any process that stops, prevents, or reduces the frequency, rate or extent of the release into the cytosolic compartment of calcium ions sequestered in the endoplasmic reticulum or mitochondria.

Genes annotated directly (4):
- NTSR1 (neurotensin receptor 1): involved in, IEA
- TGFB1 (transforming growth factor beta 1): involved in, IEA
- FKBP1B (FKBP prolyl isomerase 1B): involved in, IDA PMID:12443530
- GSTO1 (glutathione S-transferase omega 1): involved in, IDA PMID:11035031

Further genes annotated to more specific terms (2):
- CALM2 (calmodulin 2)
- CALM1 (calmodulin 1)

Identifier: GO:0051280
Synonyms: down regulation of release of sequestered calcium ion into cytosol; down-regulation of release of sequestered calcium ion into cytosol; downregulation of release of sequestered calcium ion into cytosol; negative regulation of cytosolic release of sequestered calcium ion (Ca2+); negative regulation of cytosolic release of stored calcium ion (Ca2+); negative regulation of release of stored calcium ion (Ca2+) into cytosol
Parent terms: is a regulation of release of sequestered calcium ion into cytosol; is a negative regulation of calcium ion transmembrane transport
Regulates: negatively regulates release of sequestered calcium ion into cytosol
Child terms with annotated genes: negative regulation of ryanodine-sensitive calcium-release channel activity (2)
